Organism: Homo sapiens
Source: miEAA, GO Annotations indirect mature

microRNAs (79):
- hsa-miR-19b-3p
- hsa-miR-1273h-5p
- hsa-miR-125a-3p
- hsa-miR-4722-5p
- hsa-miR-6779-5p
- hsa-miR-4728-5p
- hsa-miR-6849-5p
- hsa-miR-6808-5p
- hsa-miR-6785-5p
- hsa-miR-4632-3p
- hsa-miR-378a-5p
- hsa-miR-4698
- hsa-miR-3689a-3p
- hsa-miR-4710
- hsa-miR-4736
- hsa-miR-640
- hsa-miR-6851-5p
- hsa-miR-4784
- hsa-miR-532-3p
- hsa-miR-6848-3p
- hsa-miR-4689
- hsa-miR-6871-5p
- hsa-miR-1468-3p
- hsa-miR-7150
- hsa-miR-6815-5p
- hsa-miR-4433b-3p
- hsa-miR-7113-5p
- hsa-miR-6780a-5p
- hsa-miR-764
- hsa-miR-6865-5p
- hsa-miR-6821-3p
- hsa-miR-6843-3p
- hsa-miR-548f-5p
- hsa-miR-19a-3p
- hsa-miR-3689d
- hsa-miR-940
- hsa-miR-193b-3p
- hsa-miR-335-5p
- hsa-miR-30b-3p
- hsa-miR-3691-5p
- hsa-miR-6893-5p
- hsa-miR-4764-5p
- hsa-miR-4685-5p
- hsa-miR-6883-5p
- hsa-miR-128-3p
- hsa-miR-6799-5p
- hsa-miR-3689b-3p
- hsa-miR-7106-5p
- hsa-miR-3681-5p
- hsa-miR-4747-5p
- hsa-miR-6134
- hsa-miR-6790-3p
- hsa-miR-2116-3p
- hsa-miR-6858-5p
- hsa-miR-1207-5p
- hsa-miR-3689c
- hsa-miR-873-5p
- hsa-miR-3714
- hsa-miR-23b-5p
- hsa-miR-548g-5p
- hsa-miR-4763-3p
- hsa-miR-548x-5p
- hsa-miR-150-5p
- hsa-miR-3934-5p
- hsa-miR-6879-5p
- hsa-miR-9500
- hsa-miR-3150b-3p
- hsa-miR-1228-3p
- hsa-miR-7854-3p
- hsa-miR-548aw
- hsa-miR-4713-5p
- hsa-miR-6886-5p
- hsa-miR-5196-5p
- hsa-miR-149-3p
- hsa-miR-765
- hsa-miR-6747-3p
- hsa-miR-23a-5p
- hsa-miR-6837-5p
- hsa-miR-548aj-5p

microRNA set: inner medullary collecting duct development (GO:0072061)
